Phenotype: Stridor
Species: Homo sapiens
Database: Human Phenotype Ontology gene annotations
Description: Stridor is a high pitched sound resulting from turbulent air flow in the upper airway.
Identifier: HP:0010307
Parent terms: is a Abnormal breath sound
Child terms with annotated genes: Inspiratory stridor (17)

Genes with this phenotype in their diseases (33):
- D2HGDH (D-2-hydroxyglutarate dehydrogenase): D-2-hydroxyglutaric aciduria (ORPHA:79315, occasional)
- GTPBP3 (GTP binding protein 3, mitochondrial): Combined oxidative phosphorylation defect type 23 (ORPHA:444013, occasional)
- SLC5A7 (solute carrier family 5 member 7): congenital myasthenic syndrome 20 (OMIM:617143, 1/5)
- GNPTAB (N-acetylglucosamine-1-phosphate transferase subunits alpha and beta): Mucolipidosis type II (ORPHA:576, occasional)
- NFIX (nuclear factor I X): Marshall-Smith syndrome (OMIM:602535, 1/2)
- IDH2 (isocitrate dehydrogenase (NADP(+)) 2): D-2-hydroxyglutaric aciduria (ORPHA:79315, occasional)
- SLC52A3 (solute carrier family 52 member 3): Brown-Vialetto-van Laere syndrome 1 (OMIM:211530, 3/9)
- LYRM4 (LYR motif containing 4): combined oxidative phosphorylation deficiency 19 (OMIM:615595, 2/2)
- PAX8 (paired box 8): hypothyroidism, congenital, nongoitrous, 2 (OMIM:218700)
- JAG1 (jagged canonical Notch ligand 1): Charcot-Marie-Tooth disease, axonal, Type 2HH (OMIM:619574, 8/8)
- MAP3K7 (mitogen-activated protein kinase kinase kinase 7): frontometaphyseal dysplasia 2 (OMIM:617137, 6/15)
- SCARF2 (scavenger receptor class F member 2): van den Ende-Gupta syndrome (OMIM:600920)
- VPS33A (VPS33A core subunit of CORVET and HOPS complexes): Mucopolysaccharidosis-like syndrome with congenital heart defects and hematopoietic disorders (ORPHA:505248, occasional)
- SCO2 (synthesis of cytochrome C oxidase 2): cardioencephalomyopathy, fatal infantile, due to cytochrome c oxidase deficiency 1 (OMIM:604377, 1/1)
- SCN4A (sodium voltage-gated channel alpha subunit 4): Myotonia fluctuans (ORPHA:99734, very rare); paramyotonia congenita of Von Eulenburg (OMIM:168300, 1/1); potassium-aggravated myotonia (OMIM:608390)
- GBA1 (glucosylceramidase beta 1): Gaucher disease type II (OMIM:230900, 1/2); Gaucher disease type 2 (ORPHA:77260, frequent)
- MID1 (midline 1): Opitz GBBB syndrome (ORPHA:2745, occasional)
- MCCC1 (methylcrotonyl-CoA carboxylase subunit 1): 3-methylcrotonyl-CoA carboxylase 1 deficiency (OMIM:210200, 1/1)
- FLNA (filamin A): frontometaphyseal dysplasia 1 (OMIM:305620)
- LAMB3 (laminin subunit beta 3): Severe generalized junctional epidermolysis bullosa (ORPHA:79404, frequent)
- COQ2 (coenzyme Q2, polyprenyltransferase): Multiple system atrophy, cerebellar type (ORPHA:227510, frequent); Multiple system atrophy, parkinsonian type (ORPHA:98933, frequent)
- SLC25A1 (solute carrier family 25 member 1): D,L-2-hydroxyglutaric aciduria (OMIM:615182)
- GNB1 (G protein subunit beta 1): intellectual developmental disorder, autosomal dominant 42 (OMIM:616973, 1/13)
- CACNA1C (calcium voltage-gated channel subunit alpha1 C): neurodevelopmental disorder with hypotonia, language delay, and skeletal defects with or without seizures (OMIM:620029, 1/1)
- SLC18A2 (solute carrier family 18 member A2): Brain dopamine-serotonin vesicular transport disease (ORPHA:352649, very frequent)
- SOX9 (SRY-box transcription factor 9): campomelic dysplasia (OMIM:114290, 2/5); Isolated Pierre Robin sequence (ORPHA:718, occasional)
- CTSK (cathepsin K): Pycnodysostosis (ORPHA:763, occasional)
- LAMA3 (laminin subunit alpha 3): Severe generalized junctional epidermolysis bullosa (ORPHA:79404, frequent)
- DST (dystonin): lethal congenital contracture syndrome 12 (OMIM:621511, 1/1); hereditary sensory and autonomic neuropathy type 6 (OMIM:614653, 1/3)
- DHRSX (dehydrogenase/reductase X-linked): congenital disorder of glycosylation, type 1DD (OMIM:301133, 2/4)
- TSPYL1 (TSPY like 1): sudden infant death-dysgenesis of the testes syndrome (OMIM:608800)
- TRPV4 (transient receptor potential cation channel subfamily V member 4): Charcot-Marie-Tooth disease axonal type 2C (OMIM:606071); scapuloperoneal spinal muscular atrophy, autosomal dominant (OMIM:181405)
- LAMC2 (laminin subunit gamma 2): Severe generalized junctional epidermolysis bullosa (ORPHA:79404, frequent)

Further genes annotated to more specific terms (12):
- EXOSC8 (exosome component 8)
- NFASC (neurofascin)
- EXOSC3 (exosome component 3)
- PLP1 (proteolipid protein 1)
- SERPING1 (serpin family G member 1)
- AGTPBP1 (ATP/GTP binding carboxypeptidase 1)
- IGHMBP2 (immunoglobulin mu DNA binding protein 2)
- KIF22 (kinesin family member 22)
- MIR140 (microRNA 140)
- EXOSC9 (exosome component 9)
- VRK1 (VRK serine/threonine kinase 1)
- SLC25A46 (solute carrier family 25 member 46)
